Organism: Mus musculus
Source: DIANA-TarBase v9

Targets supported by HITS-CLIP (7):
Nelfb, Lta4h, Pom121, Zfp831, Rps9, Otud4, Map3k1

microRNA: mmu-miR-7223-5p
